# Hyperhidrosis Palmaris Et Plantaris

Organism: Homo sapiens
Source: DisGeNET, all sources
Class: Disease or Syndrome

Score 0.1 to 0.3 (10):
WNT10A, COL17A1, CTSB, KRT17, SERPINB7, PLAA, MBTPS2, PERP, TRPV3, RSPO1

UMLS: C1274743
